Organism: Homo sapiens
Source: Enrichr library huMAP
Set type: proteins that physically interact with the named protein or belong to its complex
Resource: http://proteincomplexes.org/

Genes (72):
- BRIX1 (biogenesis of ribosomes BRX1)
- CCDC137 (coiled-coil domain containing 137)
- CCDC86 (coiled-coil domain containing 86)
- CHLSN (cholesin)
- DDX18 (DEAD-box helicase 18)
- DDX21 (DExD-box helicase 21)
- DDX24 (DEAD-box helicase 24)
- DDX27 (DEAD-box helicase 27)
- DDX31 (DEAD-box helicase 31)
- DDX56 (DEAD-box helicase 56)
- DHX30 (DExH-box helicase 30)
- DHX57 (DExH-box helicase 57)
- DKC1 (dyskerin pseudouridine synthase 1)
- EBNA1BP2 (EBNA1 binding protein 2)
- FTSJ3 (FtsJ RNA 2'-O-methyltransferase 3)
- FYTTD1 (forty-two-three domain containing 1)
- GLYR1 (glyoxylate reductase 1 homolog)
- GNL2 (G protein nucleolar 2)
- GNL3 (G protein nucleolar 3)
- GTPBP4 (GTP binding protein 4)
- GZF1 (GDNF inducible zinc finger protein 1)
- HERC5 (HECT and RLD domain containing E3 ubiquitin protein ligase 5)
- IGF2BP3 (insulin like growth factor 2 mRNA binding protein 3)
- IMP3 (IMP U3 small nucleolar ribonucleoprotein 3)
- IMP4 (IMP U3 small nucleolar ribonucleoprotein 4)
- LARP1 (La ribonucleoprotein 1, translational regulator)
- LIN28B (lin-28 RNA binding posttranscriptional regulator B)
- LLPH (LLP homolog, long-term synaptic facilitation factor)
- LYAR (Ly1 antibody reactive)
- MOV10 (Mov10 RNA helicase)
- MRTO4 (MRT4 homolog, ribosome maturation factor)
- MYBBP1A (MYB binding protein 1a)
- MYEF2 (myelin expression factor 2)
- NIFK (nucleolar protein interacting with the FHA domain of MKI67)
- NIP7 (nucleolar pre-rRNA processing protein NIP7)
- NKRF (NFKB repressing factor)
- NOC3L (NOC3 like DNA replication regulator)
- NOL12 (nucleolar protein 12)
- NOP16 (NOP16 nucleolar protein)
- NOP53 (NOP53 ribosome biogenesis factor)
- NOP56 (NOP56 ribonucleoprotein)
- NSA2 (NSA2 ribosome biogenesis factor)
- NSD2 (nuclear receptor binding SET domain protein 2)
- PES1 (pescadillo ribosomal biogenesis factor 1)
- POP1 (POP1 ribonuclease P/MRP subunit)
- PPAN (peter pan homolog)
- RBM28 (RNA binding motif protein 28)
- RBM34 (RNA binding motif protein 34)
- REXO4 (RNA exonuclease 4)
- RPF2 (ribosome production factor 2 homolog)
- RPL15 (ribosomal protein L15)
- RPL17 (ribosomal protein L17)
- RPL26 (ribosomal protein L26)
- RPL36A (ribosomal protein L36a)
- RPL7L1 (ribosomal protein L7 like 1)
- RPS13 (ribosomal protein S13)
- RPS24 (ribosomal protein S24)
- RPS5 (ribosomal protein S5)
- RRP8 (ribosomal RNA processing 8)
- RRP9 (ribosomal RNA processing 9, U3 small nucleolar RNA binding protein)
- RRS1 (regulator of ribosome synthesis 1)
- RSL1D1 (ribosomal L1 domain containing 1)
- SRP72 (signal recognition particle 72)
- STAU2 (staufen double-stranded RNA binding protein 2)
- SURF6 (surfeit 6)
- TENT4B (terminal nucleotidyltransferase 4B)
- TTF1 (transcription termination factor 1)
- UPF1 (UPF1 RNA helicase and ATPase)
- YTHDC2 (YTH N6-methyladenosine RNA binding protein C2)
- ZC3HAV1 (zinc finger CCCH-type containing, antiviral 1)
- ZNF22 (zinc finger protein 22)
- ZNF512 (zinc finger protein 512)

Set: NVL
